Organism: Gallus gallus
Source: Gene Ontology annotations
Aspect: cellular component
Evidence codes: IBA biological aspect of ancestor; IEA electronic annotation

Genes annotated directly (3):
- BOP1 (block of proliferation 1): part of, IBA; IEA
- PES1 (pescadillo ribosomal biogenesis factor 1): part of, IBA
- WDR12 (WD repeat domain 12): part of, IBA; IEA

GO term: PeBoW complex
A protein complex that is involved in coordinating ribosome biogenesis with cell cycle progression. In human, it is composed of Pes1, Bop1, and WDR12; in Saccharomyces the proteins are known as Nop7p, Erb1 and Ytm1 respectively.
Identifier: GO:0070545
Parent terms: is a nuclear protein-containing complex; part of nucleolus; part of 90S preribosome
